Organism: Mus musculus
Source: Gene Ontology annotations
Aspect: biological process
Evidence codes: IBA biological aspect of ancestor; IEA electronic annotation; ISO sequence orthology

Genes annotated directly (1):
- Baiap3 (BAI1-associated protein 3): involved in, IBA; IEA; ISO

Further genes annotated to more specific terms (7):
Cadps, P2rx7, Rab11b, Rab3a, Syt4, Trim9, Unc13b

GO term: regulation of dense core granule exocytosis
Any process that modulates the frequency, rate or extent of dense core granule exocytosis.
Identifier: GO:1905413
Synonyms: regulation of dense core vesicle exocytosis
Parent terms: is a regulation of calcium ion-dependent exocytosis
Regulates: regulates dense core granule exocytosis
Child terms with annotated genes: regulation of presynaptic dense core granule exocytosis (4); regulation of postsynaptic dense core vesicle exocytosis (1); negative regulation of dense core granule exocytosis (2); positive regulation of dense core granule exocytosis (2)
